resistance to chemicals: decreased (climbazole)
Saccharomyces cerevisiae S288C, Saccharomyces Genome Database phenotype annotations

Parent terms: is a resistance to chemicals: decreased

Genes whose perturbation gives this phenotype (1):
- PDR5 (ATP-binding cassette multidrug transporter PDR5): null, classical genetics PMID:31294884
